ARF6 (Homo sapiens): relations recorded in MSigDB transcription factor motif sets

ARF6 has its expression controlled by ARNT; CEBPA; CEBPB; ESRRA; ETS2; FOXJ2; GATA1; GATA4; HNF1A; IRF7; KAT2B; MAX; MAZ; MYB; MYC; MYCN; NRF1; PAX4; PAX5; PITX2; POU2F1; POU3F2; PPARA; RORA; RXRA.
ARF6 has its expression controlled by SRF; TCF3; TFCP2; ZEB1.